Asthma
Homo sapiens, Comparative Toxicogenomics Database

Identifier: MESH:D001249

Marker or mechanism genes (89):
- TRPA1 (transient receptor potential cation channel subfamily A member 1): PMID 19458046
- NAT1 (N-acetyltransferase 1): PMID 31809667
- RAD50 (RAD50 double strand break repair protein): PMID 24241537
- MYB (MYB proto-oncogene, transcription factor): PMID 19198610
- TSLP (thymic stromal lymphopoietin): PMID 21804549
- PPP2CA (protein phosphatase 2 catalytic subunit alpha): PMID 22205926
- SOD1 (superoxide dismutase 1): PMID 22867017
- ICAM1 (intercellular adhesion molecule 1): PMID 17014439, 25003170
- MMP10 (matrix metallopeptidase 10): PMID 16926187
- OVAAL (ovarian adenocarcinoma amplified long non-coding RNA): PMID 22733167, 24950052, 25739523, 26549244, 28529457
- MMP9 (matrix metallopeptidase 9): PMID 11742282, 15131573
- KIF3A (kinesin family member 3A): PMID 21912604
- IL10 (interleukin 10): PMID 29317916
- PYHIN1 (pyrin and HIN domain family member 1): PMID 21804549
- NPSR1 (neuropeptide S receptor 1): PMID 15710598, 15764725, 16926187
- IL6R (interleukin 6 receptor): PMID 29902480
- IL1RN (interleukin 1 receptor antagonist): PMID 9176529
- TNF (tumor necrosis factor): PMID 12356572, 14681301, 16456144, 17450233, 20049212
- EDN1 (endothelin 1): PMID 16981460
- BGLAP (bone gamma-carboxyglutamate protein): PMID 8429434
- TIMP3 (TIMP metallopeptidase inhibitor 3): PMID 16926187
- WDR36 (WD repeat domain 36): PMID 19198610
- PLA2G7 (phospholipase A2 group VII): PMID 10733466
- PARP1 (poly(ADP-ribose) polymerase 1): PMID 18261157
- CCL11 (C-C motif chemokine ligand 11): OMIM 600807
- MMP1 (matrix metallopeptidase 1): PMID 24469321
- HSD11B2 (hydroxysteroid 11-beta dehydrogenase 2): PMID 11932298
- IL6 (interleukin 6): PMID 29902480
- ARG2 (arginase 2): PMID 19281908
- IL4 (interleukin 4): PMID 18357729, 33861987
- GSDMB (gasdermin B): PMID 24241537
- IL33R (interleukin 33 receptor): PMID 19198610, 21150878, 21804549, 24241537, 27472835
- HLA-DPB1 (major histocompatibility complex, class II, DP beta 1): PMID 16792590, 17956852
- CAT (catalase): PMID 18048809
- CTLA4 (cytotoxic T-lymphocyte associated protein 4): PMID 28807506
- HTR2A (5-hydroxytryptamine receptor 2A): PMID 25322896
- ALOX5 (arachidonate 5-lipoxygenase): OMIM 600807
- ARG1 (arginase 1): PMID 19281908, 19800904
- MUC7 (mucin 7, secreted): OMIM 600807
- IL4R (interleukin 4 receptor): PMID 25867440, 33861987, 36910341
- PDE4B (phosphodiesterase 4B): PMID 21912604
- HMOX1 (heme oxygenase 1): PMID 18048809
- RNASE3 (ribonuclease A family member 3): PMID 12153692, 12587966, 8874658
- AREG (amphiregulin): PMID 15696081
- STAT4 (signal transducer and activator of transcription 4): PMID 28807506
- CCL2 (C-C motif chemokine ligand 2): PMID 19373627
- NOS2 (nitric oxide synthase 2): PMID 19800904
- AGER (advanced glycosylation end-product specific receptor): PMID 33075463
- CTNNA3 (catenin alpha 3): PMID 19187332
- CYP2E1 (cytochrome P450 family 2 subfamily E member 1): PMID 28807506
- IL1B (interleukin 1 beta): PMID 9176529
- HLA-G (major histocompatibility complex, class I, G): OMIM 600807
- SCGB3A2 (secretoglobin family 3A member 2): OMIM 600807
- IFNL3 (interferon lambda 3): PMID 22295096
- SOD2 (superoxide dismutase 2): PMID 28208751
- DNAH5 (dynein axonemal heavy chain 5): PMID 21912604
- BCL2 (BCL2 apoptosis regulator): PMID 18357729
- IKZF3 (IKAROS family zinc finger 3): PMID 25256354
- ORMDL3 (ORMDL sphingolipid biosynthesis regulator 3): PMID 21150878, 25256354
- DNMT1 (DNA methyltransferase 1): PMID 23423710
- HNMT (histamine N-methyltransferase): PMID 17651147
- IL33 (interleukin 33): PMID 19198610, 21804549, 24241537, 27472835, 29067999
- TNIP1 (TNFAIP3 interacting protein 1): PMID 24453940
- VEGFA (vascular endothelial growth factor A): PMID 11907124, 15201500, 19263519
- ALDH2 (aldehyde dehydrogenase 2 family member): PMID 11506308, 9600491
- KRT19 (keratin 19): PMID 15478392
- NPY (neuropeptide Y): PMID 9731035
- IL5 (interleukin 5): PMID 23266719, 7540862
- FOXP3 (forkhead box P3): PMID 27965764, 29317916
- CXCL14 (C-X-C motif chemokine ligand 14): PMID 21150878
- ADCY2 (adenylate cyclase 2): PMID 21912604
- NQO1 (NAD(P)H quinone dehydrogenase 1): PMID 20049212
- TBX21 (T-box transcription factor 21): PMID 15806396
- CDHR3 (cadherin related family member 3): PMID 24241537
- TNC (tenascin C): PMID 16115819
- ADCYAP1R1 (ADCYAP receptor type I): PMID 21059121
- HLA-DRB1 (major histocompatibility complex, class II, DR beta 1): PMID 16792590
- CD14 (CD14 molecule): PMID 17607003
- IL13 (interleukin 13): PMID 22867017
- PLAU (plasminogen activator, urokinase): PMID 21912604
- CCL5 (C-C motif chemokine ligand 5): PMID 8534483
- GSTM1 (glutathione S-transferase mu 1): PMID 16870661, 18988661
- PDE4D (phosphodiesterase 4D): PMID 19426955, 21611147
- HLA-DQA1 (major histocompatibility complex, class II, DQ alpha 1): PMID 10792356
- HLA-DQB1 (major histocompatibility complex, class II, DQ beta 1): PMID 10792356
- TGFB1 (transforming growth factor beta 1): PMID 16365456, 19138248
- GSTP1 (glutathione S-transferase pi 1): PMID 11994713, 16870661, 18988661, 24117884, 29411558
- CLDN18 (claudin 18): PMID 27215490
- SPRR2B (small proline rich protein 2B): PMID 21912604

Therapeutic target genes (2):
- PTGDR2 (prostaglandin D2 receptor 2): PMID 27103662
- PTEN (phosphatase and tensin homolog): PMID 17982072
